Disease: Leishmaniasis
Species: Homo sapiens
Database: DisGeNET, curated associations
UMLS: C0023281
Class: Disease or Syndrome

Associated genes (9):
- IFNG (interferon gamma): score 0.40; CTD; 2 papers
- TNF (tumor necrosis factor): score 0.40; CTD; 1 papers
- IL10 (interleukin 10): score 0.38; CTD; 2 papers
- ARG1 (arginase 1): score 0.31; CTD; 1 papers
- IL6 (interleukin 6): score 0.31; CTD; 1 papers
- IL18 (interleukin 18): score 0.31; CTD; 1 papers
- CRP (C-reactive protein): score 0.30; CTD; 1 papers
- MCL1 (MCL1 apoptosis regulator, BCL2 family member): score 0.30; CTD; 1 papers
- TNFRSF18 (TNF receptor superfamily member 18): score 0.30; CTD; 1 papers
